# Diabetic Embryopathy

Organism: Homo sapiens
Source: Rat Genome Database disease ontology annotations
Evidence codes: ISO sequence orthology

Pathophysiological condition(s) of the fetus in the uterus, as a result of maternal diabetes.

Genes annotated directly (1):
- FADD (Fas associated via death domain): ISO PMID:26419589

Identifier: DOID:9009219
Parent terms: is a Fetal Diseases; is a Diabetes Complications; is a Pregnancy Complications
